Organism: Homo sapiens
Source: Enrichr library GO Biological Process 2026
Set type: genes annotated to a Gene Ontology biological process
Resource: http://www.geneontology.org/

Genes (66):
- ACSL5 (acyl-CoA synthetase long chain family member 5)
- ACVR1 (activin A receptor type 1)
- AGT (angiotensinogen)
- AGTR2 (angiotensin II receptor type 2)
- APP (amyloid beta precursor protein)
- AR (androgen receptor)
- BCL10 (BCL10 immune signaling adaptor)
- BCL2L14 (BCL2 like 14)
- BID (BH3 interacting domain death agonist)
- BIRC6 (baculoviral IAP repeat containing 6)
- BMP4 (bone morphogenetic protein 4)
- CAV1 (caveolin 1)
- CD40LG (CD40 ligand)
- CFLAR (CASP8 and FADD like apoptosis regulator)
- CYLD (CYLD lysine 63 deubiquitinase)
- DEDD2 (death effector domain containing 2)
- DEPTOR (DEP domain containing MTOR interacting protein)
- FADD (Fas associated via death domain)
- FASLG (Fas ligand)
- FEM1B (fem-1 homolog B)
- G0S2 (G0/G1 switch 2)
- GPER1 (G protein-coupled estrogen receptor 1)
- GSTP1 (glutathione S-transferase pi 1)
- HTT (huntingtin)
- HYAL2 (hyaluronidase 2)
- IGF1 (insulin like growth factor 1)
- ITGA6 (integrin subunit alpha 6)
- ITGAV (integrin subunit alpha V)
- LGALS3 (galectin 3)
- LTA (lymphotoxin alpha)
- LTB (lymphotoxin beta)
- LTBR (lymphotoxin beta receptor)
- MADD (MAP kinase activating death domain)
- NOL3 (nucleolar protein 3)
- PAK2 (p21 (RAC1) activated kinase 2)
- PARK7 (Parkinsonism associated deglycase)
- PELI3 (pellino E3 ubiquitin protein ligase family member 3)
- PHIP (PHIP subunit of CUL4-Ring ligase complex)
- PML (PML nuclear body scaffold)
- PSME3 (proteasome activator subunit 3)
- PYCARD (PYD and CARD domain containing)
- RELA (RELA proto-oncogene, NF-kB subunit)
- RIPK1 (receptor interacting serine/threonine kinase 1)
- SCG2 (secretogranin II)
- SH3RF1 (SH3 domain containing ring finger 1)
- SIAH2 (siah E3 ubiquitin protein ligase 2)
- SP100 (SP100 nuclear body protein)
- SRC (SRC proto-oncogene, non-receptor tyrosine kinase)
- STX4 (syntaxin 4)
- TCF7L2 (transcription factor 7 like 2)
- TGFBR1 (transforming growth factor beta receptor 1)
- THBS1 (thrombospondin 1)
- TLR4 (toll like receptor 4)
- TLR6 (toll like receptor 6)
- TMC8 (transmembrane channel like 8)
- TNF (tumor necrosis factor)
- TNFRSF12A (TNF receptor superfamily member 12A)
- TNFSF10 (TNF superfamily member 10)
- TNFSF11 (TNF superfamily member 11)
- TNFSF12 (TNF superfamily member 12)
- TNFSF14 (TNF superfamily member 14)
- TNFSF15 (TNF superfamily member 15)
- TRAF1 (TNF receptor associated factor 1)
- TRAF2 (TNF receptor associated factor 2)
- WWOX (WW domain containing oxidoreductase)
- ZMYND11 (zinc finger MYND-type containing 11)

Set: Regulation of Extrinsic Apoptotic Signaling Pathway (GO:2001236)
